# serine racemase activity

Organism: Canis lupus familiaris
Source: Gene Ontology annotations
Aspect: molecular function
Evidence codes: IEA electronic annotation

Catalysis of the reaction: L-serine = D-serine.

Genes annotated directly (2):
- A0A8I3MNV6: enables, IEA
- SGSM2 (small G protein signaling modulator 2): enables, IEA

Identifier: GO:0030378
Parent terms: is a amino-acid racemase activity
